Gene set: HCC-78
Species: Homo sapiens
Database: Harmonizome dataset COSMIC Cell Line Gene CNV Profiles
Set type: cell line
Association: gene-cell line associations by copy number variation of gene across cell lines
Measurement: copy number variation by microarray

High copy number (10):
SLC38A7 GINS3 CNOT1 NDRG4 SNORA46 CFAP263 CSNK2A2 SETD6 PRSS54 GOT2

Low copy number (167):
ATP1B4, CUL4B, LAMP2, PRPS1, DCX, TRPC5OS, NXF5, TCEAL6, TCEAL2, PBDC1, CAPN6, TSC22D3, ALG13, BEX5, RNU6-28P, ARMCX2, PAK3, TMEM255A, ZMAT1, SERTM2, NXF2, TMSB15A, CHRDL1, KCNE5, TAF9B,
NXT2, MIR384, CRIPTO3, ACSL4, CYSLTR1, TCP11X2, MAGEE1, P2RY10, PGK1, LPAR4, TBX22, MIR4328, ITM2A, RTL3, PGAM4, GPR174, FGF16, ATP7A, COX7B, HMGN5, MAGT1, SH3BGRL, ATRX, SNORA9, TNMD,
TSPAN6, SRPX2, CSTF2, NUP62CL, TIMM8A, HNRNPH2, RNF128, ATG4A, TBC1D8B, CENPI, DRP2, PSMD10, MID2, ARL13A, RIPPLY1, TMEM35A, TEX13B, BTK, RTL4, TAF7L, VSIG1, DNAAF6, RPL36A-HNRNPH2, NOX1, XKRX,
GLA, TRMT2B, TRPC5, PWWP3B, ARMCX6, RBM41, RADX, RPL36A, ARMCX1, ARMCX3, ARMCX4, SERPINA7, MIR1256, TMSB15B, GLRA4, MORF4L2-AS1, SNORD96B, H2BW4P, ESX1, MORF4L2, TMEM164, H2BW1, H2BW2, TMEM31, ZCCHC18,
PCDH19, LOC286437, SYTL4, TCEAL4, FAM199X, SLC25A53, AMMECR1, RAB40AL, GPRASP1, GPRASP2, NXF4, COL4A6, COL4A5, MORC4, ARMCX5, CLDN2, ARMCX5-GPRASP2, RTL9, GUCY2F, GPRASP3, IRS4, TCEAL7, RAB40A, TCEAL9, RAB9B,
TCEAL5, TCEAL8, PLP1, TCEAL1, BEX1, BEX4, TCEAL3, LINC00630, MIR3978, BEX2, NXF3, TENT5D, BRWD3, BEX3, LOC643486, NRK, XRCC6P5, CHM, NAP1L3, IL1RAPL2, POU3F4, PCDH11X, TEX13A, DACH2, TGIF2LX,
ZNF711, POF1B, FAM133A, RPS6KA6, UBE2DNL, SATL1, PABPC5, HDX, CPXCR1, KLHL4, APOOL, CYLC1, SSX6P, SPACA5, ZNF630, RPA4, DIAPH2
